Streptomyces mobaraensis: curated Gene Ontology annotations
Source: UniProt-GOA
Evidence codes: EXP inferred from experiment; IDA direct assay

cysteine-type endopeptidase inhibitor activity (molecular function, GO:0004869)
- pi (Papain inhibitor): enables, IDA PMID:21715969

holo-[acyl-carrier-protein] synthase activity (molecular function, GO:0008897)
- svp (4'-phosphopantetheinyl transferase Svp): enables, EXP PMID:18805498; enables, EXP PMID:11451672

serine-type endopeptidase inhibitor activity (molecular function, GO:0004867)
- pi: enables, IDA PMID:21715969

negative regulation of peptidase activity (biological process, GO:0010466)
- pi: involved in, IDA PMID:21715969

extracellular region (cellular component, GO:0005576)
- daip (Dispase autolysis-inducing protein): located in, EXP PMID:19420706
- pi: located in, IDA PMID:21715969
